Organism: Homo sapiens
Source: Harmonizome dataset GO Biological Process Annotations 2015
Set type: biological process

Genes (61):
AIFM1, AIFM3, APEX1, DDIT3, DLD, DNAJC10, DNAJC16, EGLN2, ERO1A, ERO1B, ERP44, GCLC, GLRX, GLRX2, GLRX3, GLRX5, GPX1, GRXCR1, GSR, IL6, KRIT1, MIEN1, NME8, NME9, NNT,
P4HB, PDIA2, PDIA3, PDIA4, PDIA5, PDIA6, PDILT, PRDX4, PTGES2, QSOX1, QSOX2, SELENOH, SELENOS, SELENOT, SELENOV, SELENOW, SH3BGRL3, TMX1, TMX2, TMX3, TMX4, TUSC3, TXN, TXN2, TXNDC11,
TXNDC12, TXNDC15, TXNDC16, TXNDC2, TXNDC5, TXNDC8, TXNDC9, TXNL1, TXNRD1, TXNRD2, TXNRD3

Set: cell redox homeostasis
Any process that maintains the redox environment of a cell or compartment within a cell. (Gene Ontology, GO_0045454)
Link: http://amigo.geneontology.org/amigo/term/GO:0045454
